GO term: SWI/SNF complex
Species: Mus musculus
Database: Gene Ontology annotations
Description: A SWI/SNF-type complex that contains 8 to 14 proteins, including both conserved (core) and nonconserved components; contains the ATPase product of the yeast SNF2 or mammalian SMARCA4/BAF190A/BRG1 gene, or an ortholog thereof.
Identifier: GO:0016514
Synonyms: SWI-SNF complex
Parent terms: is a SWI/SNF superfamily-type complex
Aspect: cellular component
Evidence codes: IBA biological aspect of ancestor; IDA direct assay; IEA electronic annotation; ISO sequence orthology; ISS sequence or structural similarity; NAS non-traceable author statement; TAS traceable author statement

Genes annotated directly (28):
- Actb (actin, beta): part of, NAS PMID:8804307
- Actl6a (actin-like 6A): part of, IDA PMID:29374058; NAS PMID:8804307; IBA; IEA; 1 more
- Actl6b (actin-like 6B): part of, IDA PMID:12437990; NAS PMID:8804307; IBA; IEA; 1 more
- Arid1a (AT-rich interaction domain 1A): part of, IDA PMID:11318604; IDA (part of embryo) PMID:16287714; NAS PMID:8804307; IEA; 3 more
- Arid1b (AT-rich interaction domain 1B): part of, IEA; IBA; ISO
- Arid2 (AT-rich interaction domain 2): part of, IEA; ISO
- Bcl11a (BCL11 transcription factor A): part of, IDA PMID:23644491; IEA; ISO
- Bcl11b (B cell leukemia/lymphoma 11B): part of, IDA PMID:23644491; IEA; ISO
- Bcl7a (B cell CLL/lymphoma 7A): part of, IDA PMID:23644491; IDA PMID:36305367; NAS PMID:8804307; IEA; 1 more
- Bcl7b (B cell CLL/lymphoma 7B): part of, IDA PMID:23644491; NAS PMID:8804307; IEA; ISO
- Bcl7c (B cell CLL/lymphoma 7C): part of, IDA PMID:23644491; NAS PMID:8804307; IEA; ISO
- Bicra (BRD4 interacting chromatin remodeling complex associated protein): part of, IDA PMID:29374058; IBA; IEA; ISO
- Bicral (BRD4 interacting chromatin remodeling complex associated protein like): part of, IDA PMID:29374058; IBA; IEA; ISO
- Brd9 (bromodomain containing 9): part of, IDA PMID:23644491; IDA PMID:29374058; ISO
- Dpf2 (double PHD fingers 2): part of, NAS PMID:8804307
- Dpf3 (double PHD fingers 3): part of, NAS PMID:8804307
- Pbrm1 (polybromo 1): part of, IBA; ISO
- Phf10 (PHD finger protein 10): part of, NAS PMID:8804307
- Smarca2 (SWI/SNF related BAF chromatin remodeling complex subunit ATPase 2): part of, TAS PMID:11163203; TAS PMID:11318604; ISO
- Smarca4 (SWI/SNF related, matrix associated, actin dependent regulator of chromatin, subfamily a, member 4): part of, TAS PMID:11163203; IDA (part of embryo) PMID:16287714; IDA PMID:29374058; NAS PMID:8804307; 2 more
- Smarcb1 (SWI/SNF related BAF chromatin remodeling complex subunit B1): part of, IDA (part of embryo) PMID:16287714; NAS PMID:8804307; ISO; IEA
- Smarcc1 (SWI/SNF related BAF chromatin remodeling complex subunit C1): part of, TAS PMID:11604513; IDA (part of embryo) PMID:16287714; IDA PMID:23643363; IDA PMID:29374058; 4 more
- Smarcc2 (SWI/SNF related BAF chromatin remodeling complex subunit C2): part of, IDA PMID:23643363; NAS PMID:8804307; IBA; IEA; 1 more
- Smarcd1 (SWI/SNF related BAF chromatin remodeling complex subunit D1): part of, IDA PMID:29374058; NAS PMID:8804307; IBA; IEA; 1 more
- Smarcd2 (SWI/SNF related BAF chromatin remodeling complex subunit D2): part of, NAS PMID:8804307; IBA; IEA; ISO
- Smarcd3 (SWI/SNF related BAF chromatin remodeling complex subunit D3): part of, IDA PMID:29374058; NAS PMID:8804307; IBA; IEA; 1 more
- Smarce1 (SWI/SNF related BAF chromatin remodeling complex subunit E1): part of, IDA (part of embryo) PMID:16287714; NAS PMID:8804307; IBA; IEA; 1 more
- Ss18 (SS18, subunit of BAF chromatin remodeling complex): part of, IDA PMID:29374058; ISO
